retinitis pigmentosa 31
Rattus norvegicus, Rat Genome Database disease ontology annotations

A retinitis pigmentosa that has material basis in mutation in the TOPORS gene on chromosome 9p21.

Identifier: DOID:0110391
Synonyms: RP31; TOPORS-related condition; TOPORS-RELATED DISORDERS; TOPORS-related retinopathy
Parent terms: is a retinitis pigmentosa
Evidence codes: ISO sequence orthology

Genes annotated directly (1):
- Topors (TOP1 binding arginine/serine rich protein, E3 ubiquitin ligase): ISO from CTD; ISO from OMIM; ISO from ClinVar PMID:17924349
